Gas Transport (GO:0015669)
Homo sapiens, Enrichr library GO Biological Process 2026

Set type: genes annotated to a Gene Ontology biological process
Resource: http://www.geneontology.org/

Genes (17):
HBB, CYGB, IPCEF1, HBQ1, AQP6, MB, AQP5, HBG2, HBM, RHAG, NGB, HBD, HBE1, AQP1, HBG1, HBZ, HBA1
